# USF2 (upstream transcription factor 2, c-fos interacting) (part 2 of 6)

Organism: Homo sapiens
Source: UniBind robust binding sites
Method: ChIP-seq peaks with a well-placed motif match, within 1000 bases of a transcription start site; from most of the collection's experiments

Genes with a site, most supported first, continued:
NBN CCNE2 NCALD UBR5 EIF3H UTP23 AC068228.3 ZFAT ENSG00000280035 PLEC RCL1 AL354707.1 MTAP ENSG00000264545 ENSG00000232983 PGAP4 TXN TMEM268 MIR181A2HG MVB12B ENSG00000234705 FIBCD1 FAM78A UBAC1 DNLZ
SNHG7 TPRN CLTRN ENSG00000285602 CA5BP1 UBA1 EBP ENSG00000286268 PIM2 USP27X-DT USP27X MTMR8 XIST ENSG00000278039 DIAPH2 BEX1 TSC22D3 LONRF3 SLC25A5 SLC25A5-AS1 MOSPD1 RPL10 AC245140.2 DKC1 FAAP20
RER1 KCNAB2 RPL22 ENSG00000289914 AL357140.4 MIIP TNFRSF1B MIR7846 ENSG00000186301 CROCCP2 PINK1 MIR6084 LINC02596 RUNX3 MIR4425 SYF2 AL031432.4 PAFAH2 PDIK1L RCC1 SNHG12 SNORA16A NHSL3 ENSG00000278966 AK2
SMIM12 MRPS15 POU3F1 MIR3659HG LINC02811 CAP1 NFYC ENSG00000272145 DPH2 RPS8 AL592166.1 SNORD55 ENSG00000225779 ZFYVE9 WLS SYDE2 SLC71A1 ENSG00000288826 AC104506.1 AL356488.2 SCARNA2 GNAI3 ENSG00000290117 LAMTOR5 LAMTOR5-AS1
CIMAP3 WNT2B EMBP1 AL592494.2 TXNIP APH1A C1orf54 RN7SL600P MCL1 MIR6737 KRTCAP2 ETV3 ATP1B1 METTL13 RABGAP1L TOR1AIP2 TPR ODR4 ADORA1 ENSG00000234775 GOLT1A SLC41A1 ENSG00000286619 DYRK3 DYRK3-AS1
TRAF5 ENSG00000228067 TGFB2 ENSG00000232480 BPNT1 TP53BP2 ENSG00000288999 SNAP47 ARF1 H2AC25 H2BC26 RAB4A RAB4A-AS1 MTR HNRNPU BX323046.1 AHCTF1 ADARB2-AS1 FAM107B VIM LOC124906892 ITGB1 ITGB1-DT ZNF239 ENSG00000226964
ARHGAP22 CDK1 ARID5B FAM241B POFUT4 ENSG00000279689 ENSG00000271880 ENSG00000272734 AL136982.7 RPP30 NOC3L ALDH18A1 R3HCC1L PSD XPNPEP1 PRLHR NANOS1 LINC03036 DENND10 TIAL1 MTG1 SLC25A22 TSPAN4 ZNF195 NRIP3
NRIP3-DT AMPD3 NCR3LG1 AC124798.2 LDHA BDNF ARL14EP ARL14EP-DT ENSG00000220204 ACCSL CKAP5 LRP4-AS1 CLP1 CCDC86 AP000777.2 PRPF19 ENSG00000257052 TKFC DDB1 FTH1 SLC3A2 RCOR2 CAPN1 CAPN1-AS1 ENSG00000277599
RBM14 RBM14-RBM4 FAM86C2P LTO1 PPFIA1 ENSG00000289074 SPCS2 XRRA1 PAK1 AP003680.1 NARS2 TMEM135 ACAT1 AP002433.1 LOC124900305 CCDC15 CCDC15-DT FOXRED1 SRPRA CCDC77 GPR19 ENSG00000255968 CPNE8 PLEKHA8P1 ANO6
FKBP11 SPRYD3 ESYT1 AC034102.6 DTX3 CYP27B1 SLC16A7 ALX1 BTG1 ENSG00000245904 SLC41A2 SELPLG CORO1C IFT81 ANAPC7 DRC10 TPCN1 RAB35 RAB35-AS1 PXN P2RX7 ANAPC5 RNF34 AC084018.1 CFAP251
ZCCHC8 AC127002.2 EP400P1 CDK8 UCHL3 ENSG00000261553 BIVM POGLUT2 BIVM-ERCC5 IRS2 AL162497.1 ANKRD10 AL442128.2 MCF2L EGLN3 KLHDC2 BMP4 SLC38A6 MTHFD1 ENSG00000234911 ACTN1 ACTN1-DT PTGR2 ENSG00000258653 AF111169.2
SNORA11B C14orf132 AK7 SLC25A29 TRMT61A ENSG00000260285 INO80 BLOC1S6 ENSG00000260170 AC090527.3 MAPK6 MAPK6-DT ZNF280D AC007950.2 IGDCC3 ENSG00000259347 SMAD3-AS1 CPLX3 SCAMP2 AC105020.6 ENSG00000291212 SEMA4B LINC02348 RAB40C METTL26
JMJD8 ANTKMT HAGHL UNKL TELO2 RPS2 ENSG00000255198 ENSG00000255513 SNORA78 ZNF598 TRAF7 SNORD60 SNHG19 ENSG00000281010 RNPS1 ENSG00000260778 GLIS2 AC087190.2 GSPT1 ITPRIPL2 ENSG00000261427 LDAF1 LOC112268176 PLK1 ATXN2L
AC145285.6 HIRIP3 INO80E ZNF747 ENSG00000260899 TMEM265 HSD3B7 PRSS8 DNAJA2 DNAJA2-DT SIAH1 NLRC5 KATNB1 KIFC3 TRADD NOL3 HSD11B2 AC009061.1 ESRP2 FCSK LINC02125 GCSH ENSG00000260643 ENSG00000284512 ENSG00000260498
MVD SNAI3-AS1 SNAI3 PIEZO1 CENPBD1P AFG3L1P TSR1 ENSG00000289388 RPS12P29 ARRB2 PFN1 SLC2A4 FGF11 NAA38 ALOXE3 ENSG00000279152 BORCS6 PEMT AC020558.1 SREBF1 TMEM132E TMEM132E-DT NLE1 LOC105371749 MIR4726
IKZF3 THRA KRTAP4-6 PSME3 MAPT HOXB2 HOXB-AS1 TOB1 TOB1-AS1 CUEDC1 PPM1E CYB561 PRKCA ENSG00000227036 DNAI2 MRPL58 NT5C ENSG00000279035 SLC25A19 UNK MIR4738 SYNGR2 CYTH1 AC100791.1 AC116025.2
RENO1 ENSG00000278200 ENSG00000289140 TBCD METRNL ENOSF1 GNAL AFG3L2 PRELID3A IMPACT GALNT1 ATP9B RNU6-2 GPX4 MPND GPR108 MIR6791 ENSG00000269761 ENSG00000283679 CD320 OLFM2 YIPF2 TIMM29 DOCK6 ZNF433-AS1
STX10 AC011446.3 AC011509.1 AKAP8 AC005785.1 TMEM38A SMIM7 ENSG00000268790 F2RL3 USHBP1 SLC27A1 B3GNT3 ISYNA1 ZNF253 UQCRFS1 UQCRFS1-DT NUDT19 ENSG00000267475 LRP3 ZNF566 ZNF566-AS1 ZNF829 ZNF568 MAP3K10 AXL
PCAT19 MIR4531 NECTIN2 ENSG00000242675 PPM1N NPAS1 SPHK2 RPL18 PPFIA3 PIH1D1 ALDH16A1 FUZ VRK3 ZNF473 ZNF616 ENSG00000224579 LENG8 LENG8-AS1 SYT5 ZNF580 ZNF787 IAH1 NTSR2 AC012506.2 TP53I3
GTF3C2 GTF3C2-AS2 PPP1CB LOC100505774 RPL36AP14 PNPT1 LOC107985767 ENSG00000289855 TMEM17 TET3 AC073046.1 SLC4A5 DCTN1 DOK1 PARTICL TMEM150A NCAPH LYG2 NIFK LYPD1 CCNT2 ENSG00000224043 DARS1 DARS1-AS1 SP3
HOXD3 TMEFF2 FTCDNL1 DIRC3 AC124861.1 CDC25B DSTN SNHG17 GDAP1L1 PEDS1 CEBPB-AS1 RIPOR3-AS1 CABLES2 SLCO4A1 MIR3196 PRPF6 SCAF4 ENSG00000237945 ENSG00000159216 ETS2 HSF2BP RRP1B RRP1 AGPAT3 PICSAR
HDHD5 HDHD5-AS1 COMT ENSG00000284130 CHCHD10 ENSG00000289489 HSCB CHEK2 RHBDD3 EWSR1 NIPSNAP1 OSM ENSG00000230866 MICALL1 SLC25A17 POLR3H CRELD1 NR2C2 FGD5-AS1 BTD ANKRD28 GLB1 TMPPE VILL SCN5A
SS18L2 SEC22C ENSG00000289558 ANO10 ENSG00000188086 DHX30 TREX1 RHOA HYAL2 GNL3 PBRM1 CEP15 PTPRG-AS1 TAFA4 EIF4E3 LOC105374088 RPN1 AC112484.1 CIDECP2 STAG1 STAG1-DT ESYT3 RNF7 ENSG00000285558 PLS1
ZIC1 RAP2B AC117394.2 ENSG00000289885 LEKR1 LINC00881 ENSG00000289409 LINC02068 YEATS2 CLCN2 LOC102724877 ENSG00000289385 ENSG00000231770 SDHAP2 TFRC BDH1 SH3BP2 FAM86EP ENSG00000253917 LYAR ZBTB49 AC097382.3 MIR4274 ADGRA3 SMIM20
TEC CLOCK RUFY3 HERC3 NAP1L5 AC106864.1 ARLN LINC02615 ENSG00000145391 FNIP2 AGA ACSL1 LPCAT1 ICE1 ANKRD33B C5orf22 PAIP1 SLC38A9 SETD9 ENSG00000251604 HEXB HOMER1 RASGRF2 ENSG00000251450 RPS23
AC123595.1 AC123595.2 RHOBTB3 SRFBP1 LINC02863 ENSG00000288892 ENSG00000249669 SYNPO PWWP2A ZNF354B LINC00847 HEIH ENSG00000279368 AL139095.5 DSP-AS1 EEF1E1 LOC105374910 ENSG00000265818 NUP153 ENSG00000272269 LOC105374971 TRIM27 MRPS18B PPP1R10 CLIC1
MSH5 MSH5-SAPCD1 TNXB SMIM29 SMIM29-AS1 ZNF76 PIM1 LRFN2 SLC29A1 NFKBIE ADGRF4 DST PRIM2 B3GAT2 LINC02542 MDN1 NDUFAF4 MCM9 AL137009.1 SMPDL3A TPD52L1 AL355881.1 CITED2 ENSG00000234147 PEX3
ADAT2 RAB32 SASH1 ULBP1 MTHFD1L RSPH3 TAGAP-AS1 MPC1 ENSG00000261420 WDR27 C6orf120 ENSG00000285733 AC073957.1 CHLSN DAGLB AHR LOC101927609 ENSG00000283321 CYCS CBX3 HNRNPA2B1 SFRP4 MRPS24 SNHG15 ENSG00000280890
MRPS17 GTF2IRD1 MTERF1 LOC112267986 CYP51A1 CCZ1P1 SLC12A9 SLC12A9-AS1 SERPINE1 ALKBH4 LRWD1 MIR5090 SAMTOR SLC35B4 AC008154.1 ZNF775 ABCB8 TMUB1 ABCF2 ABCF2-H2BK1 XRCC2 ACTR3B ENSG00000289146 ENSG00000229365 AGPAT5
ENSG00000249898 ERI1 ENSG00000253695 PINX1 TDH-AS1 GATA4 FDFT1 INTS9 HMBOX1 SNORD13 ERLIN2 LOC102723701 LINC03042 AC016813.1 CHRNA6 ENSG00000253330 ADHFE1 ENSG00000285791 AC009879.4 ARFGEF1 ARFGEF1-DT HNF4G HEY1 PLEKHF2 HAS2-AS1
DERL1 PVT1 GLI4 HGH1 ADCK5 LURAP1L-AS1 CDKN2A CDKN2B-AS1 AL449423.1 SIGMAR1 CCDC107 RMRP MELK POLR1E SECISBP2 AOPEP AL157936.1 ENSG00000158169 KLF4 GSN LINC01503 AL353803.2 ASS1 NOTCH1 TMEM141
ENSG00000272896 UAP1L1 BX255925.4 PPP2R3B AL732314.6 RAB9A ARX TMEM47 MID1IP1 AF241728.2 ENSG00000270069 PRAF2 PAGE4 VCF2 ARHGEF9 LOC128031833 UPRT ARMCX2 TCEAL3 DOCK11 ENSG00000232725 FAM50A FAM3A IKBKG AL645608.2
KLHL17 ACAP3 GNB1 GNB1-DT MORN1 PEX10 MEGF6 NPHP4 ZBTB48 DNAJC11 AL359881.3 H6PD PGD CENPS CENPS-CORT AL139424.1 UBIAD1 TMEM51 TMEM51-AS1 CASP9 SPEN SPEN-AS1 ENSG00000158747 TMCO4 DDOST
KIF17 RNU7-200P EIF4G3 ALPL USP48 HNRNPR ASAP3 SRSF10 RCAN3 MAN1C1 ZNF593 UBXN11 CD52 LIN28A ARID1A AL512408.1 ENSG00000290006 PIGV NUDC GPR3 STX12 AL020997.2 SMPDL3B SESN2 TRNAU1AP
YTHDF2 AL009181.1 MECR MATN1-AS1 NKAIN1 MARCKSL1 TRIM62 SFPQ ADPRS AL596257.1 SF3A3 CCDC30 ERMAP ENSG00000288955 ELOVL1 ENSG00000288772 HYI HYI-AS1 B4GALT2 SLC6A9 LOC107984948 DYNLT4 BTBD19 ENSG00000290041 PRDX1
MAST2 RAD54L LRRC41 UQCRH NSUN4 MOB3C CMPK1 KTI12 AL445685.1 ENSG00000285839 IFT25 TTC4 MYSM1 JUN LEPR LEPROT SGIP1 SERBP1 GNG12-AS1 RPF1 RN7SL692P SLC30A7 AMIGO1 CSF1 AHCYL1
DENND2D ENSG00000261595 MAGI3 BCAS2 TRIM45 PHGDH ZNF697 RNVU1-15 NUDT17 OTUD7B ANP32E RPRD2 LOC107985203 ENSG00000238279 JTB JTB-DT MTX1 FDPS ARHGEF2 LAMTOR2 UBQLN4 TSACC CCT3 HDGF UAP1
ENSG00000259788 MAEL CREG1 TIPRL SFT2D2 DARS2 CENPL RASAL2 FAM20B ABL2 RGS16 SMG7-AS1 PTGS2 ENSG00000273129 CAMSAP2 RABIF CYB5R1 HHAT DTL INTS7 PTPN14 LYPLAL1 LYPLAL1-DT MTARC1 ENSG00000286231
MIA3 RNU4-57P DEGS1 SRP9 SDE2 ENSG00000289341 COQ8A JMJD4 MRPL55 OBSCN-AS1 LOC101927401 C1orf198 ENSG00000223393 TTC13 ARV1 TARBP1 ENSG00000289057 ARID4B GGPS1 B3GALNT2 RPL35P1 ASB13 IL15RA PFKFB3-AS1 LINC00707
ENSG00000285988 SFMBT2 ENSG00000289239 SUV39H2 ENSG00000272853 NMT2 MLLT10 PDSS1 SELENOOLP ENSG00000279212 ZNF438 CCDC7 ENSG00000286409 AL157387.1 LINC01264 ZNF32 DEPP1 TFAM JMJD1C ATOH7 DDX50 HK1 TACR2 VSIR MRPS16
ENSG00000227540 VCL VDAC2 ENSG00000272692 AC010997.5 NUTM2B-AS1 NUTM2E LOC642361 LOC124902473 NUTM2A-AS1 LINC00863 HHEX TCTN3 ZFYVE27 OLMALINC ENSG00000289301 SFXN3 ENSG00000272933 LOC105378482 GPAM BNIP3 JAKMIP3 CEND1 PANO1 ASCL2
TSSC4 SLC67A1 FAM86GP RHOG RRM1 ARFIP2 TIMM10B ENSG00000283977 TRIM66 RPL27A DENND2B TMEM9B ENSG00000254860 TMEM41B LINC02709 ENSG00000254554 ZDHHC13 FANCF CCDC34 ELP4 IMMP1L CAPRIN1 ALKBH3-AS1 AC087521.3 ALX4
ENSG00000254497 SYT13 CRY2 AC116021.1 DDB2 MADD TMEM132A ENSG00000256196 SLC15A3 VWCE CYB561A3 FADS2 FADS1 FADS3 MTA2 TMEM223 MIR6514 WDR74 PLAAT3 MARK2 MACROD1 FKBP2 LOC114841035 RPS6KA4 RPS16P6
ATG2A SAC3D1 TM7SF2 AP003068.1 SYVN1 SPDYC POLA2 ENSG00000285816 AP000944.6 ENSG00000278144 ENSG00000289259 MALAT1 LTBP3 ZNRD2 ENSG00000260233 CCDC85B PELI3 SPTBN2 CORO1B CDK2AP2 ENSG00000289343 GSTP1 NDUFV1 NDUFV1-DT TBX10
KMT5B LOC338694 LINC02953 CTTN ENSG00000246889 ANAPC15 PDE2A PDE2A-AS1 ENSG00000285693 ATG16L2 FCHSD2 MRPL48 PAAF1 COA4 PGM2L1 AP001085.1 MIR548AL ENSG00000255136 DGAT2 DGAT2-DT EMSY EMSY-DT MYO7A TENM4-AS1 BIRC2
ENSG00000288833 DYNC2H1 MSANTD4 AASDHPPT KBTBD3 PCSK7 RNF214 SLC37A4 HYOU1 SORL1 SORL1-AS1 EI24 CHEK1 ENSG00000288907 ST3GAL4 GSEC ENSG00000289223 KDM5A ADIPOR2 TULP3 ENSG00000269968 MLF2 USP5 TPI1 NECAP1
ENSG00000279865 FAM90A1 ALG1L10P FAM86FP AC092745.5 CDKN1B LINC00941 AC010198.1 ALG10B DDN PRKAG1 RACGAP1 SMARCD1 LIMA1 SLC11A2 TFCP2 KRT80 ENSG00000250432 LINC02381 PA2G4 GLS2 ENSG00000285528 LOC124902947 AGAP2-AS1 METTL1
EEF1AKMT3 ENSG00000257921 LEMD3 LOC124902953 AC090023.2 CAND1 MDM2 ZDHHC17 VEZT FGD6 SNRPF SNRPF-DT DRAM1 ENSG00000258288 LINC00485 ENSG00000257994 HSP90B1 TTC41P MIR3652 NOPCHAP1 ALKBH2 TCHP ATP2A2 PPTC7 RASAL1
CIT MLEC CAMKK2 ENSG00000256742 TMEM120B RHOF AC084018.2 AC122688.2 AC061709.2 STX2 AC137590.2 CHFR ENSG00000236617 ZNF140 ZNF891 ZNF10 ENSG00000256825 RNF6 AL138966.2 GSX1 FLT3 NBEA CCDC169 CCDC169-SOHLH2 ALG5
UFM1 LINC00571 SETDB2 RNASEH2B ENSG00000233672 DIS3 PIBF1 COMMD6 CLN5 ENSG00000283208 SPRY2 MIR17HG GPR180 GGACT ERCC5 CARS2 ING1 CFAP97D2 PARP2 AL355075.4 RPPH1 ANG RNASE4 ENSG00000259171 HNRNPC
ENSG00000259003 ENSG00000259054 ABHD4 AC243965.2 LOC105370705 IPO4 AL136295.17 TINF2 HECTD1 NFKBIA SSTR1 PNN PNN-AS1 MIA2 MIA2-AS1 DNAAF2 ENSG00000214900 VCPKMT CDKL1 AL359397.1 LOC124903423 ENSG00000258537 TXNDC16 GPR137C STYX
PCNX4 PCNX4-DT HSPA2 HSPA2-AS1 RAD51B ENSG00000258623 MAP3K9 MAP3K9-DT PNMA1 SEL1L PTPN21 AL162171.1 ZC3H14 RPS6KA5 EIF5 ENSG00000291313 AL132712.1 CLBA1 UBE3A KLF13 EMC4 GCHFR MGA EHD4 PLA2G4E-AS1
B2M PATL2 SHF AC051619.8 COXFA4L3 DTWD1 FAM227B GABPB1 ENSG00000244879 GABPB1-IT1 TMOD3 FAM81A C2CD4A TPM1 USP3-AS1 PPIB TRIP4 PIF1 SMAD6 ENSG00000245750 UACA LINC02259 ADPGK ADPGK-AS1 CD276
CLK3 AC100835.1 ENSG00000260483 SNUPN ENSG00000260235 ETFA RCN2 TSPAN3 ZFAND6 ENSG00000260836 C15orf40 ENSG00000288850 ENSG00000260608 ENSG00000261549 POLG POLG-DT FURIN CHD2 ARRDC4 TM2D3 ENSG00000289028 POLR3K SNRNP25 STUB1-DT ENSG00000279441
CIAO3 AL031008.1 MRPS34 EME2 TBL3 ENSG00000277602 SYNGR3 AC005606.2 MLST8 ABCA3 ABCA17P CEMP1 MIR3178 FLYWCH1 LINC00921 ENSG00000290183 IFT38 UBALD1 ZNF500 SOCS1 AC010333.3 ERCC4 BMERB1 AC026401.2 SMG1
ENSG00000260352 COQ7 COQ7-DT KNOP1 IQCK ENSG00000263237 LCMT1-AS1 ZKSCAN2 ZKSCAN2-DT XPO6 SH2B1 AC133550.3 RABEP2 SLC7A5P1 ENSG00000288632 PAGR1 TMEM219 GDPD3 TBC1D10B DCTPP1 ZNF768 ENSG00000278922 FBRS SRCAP SRCAP-AS1
FBXL19 FBXL19-AS1 FUS AC026471.3 HEATR3 ENSG00000259843 ENSG00000261092 CYLD MIR3181 NUP93 GOT2 ENSG00000245768 TK2 CKLF CKLF-CMTM1 ENSG00000280163 RIPOR1 THAP11 HAS3 ZNF23 ENSG00000247324 AC099508.1 ZFP1 WWOX MPHOSPH6
ENSG00000261029 MBTPS1 ENSG00000260018 TAF1C GSE1 COX4I1 EMC8 LINC02181 FBXO31 SLC7A5 ENSG00000260443 ZFPM1 CBFA2T3 ACSF3 CDH15 CPNE7 VPS9D1-AS1 FANCA AC129507.3 VPS53 TLCD3A GLOD4 MRM3 MYO1C SMG6
SGSM2 METTL16 MYBBP1A GGT6 MED11 AC091153.4 BACC1 DLG4 NEURL4 ENSG00000224647 KCTD11 SNORA48 MPDU1 MPDU1-AS1 WRAP53 TP53 CYB5D1 ENSG00000280046 SNORD118 KRABD2 AC135178.4 CFAP52 STX8 USP43 AC118755.2
TMEM220-AS1 ELAC2 PMP22 ADORA2B TTC19 ZSWIM7 ALKBH5 B9D1 MAP2K3 TMEM97 SUPT6H SDF2 RPL23A SNORD42B TLCD1 AC010761.6 NUFIP2 AC104564.4 BLMH RHOT1 TADA2A MRPL45 MLLT6 ENSG00000265799 WIPF2
CNP NKIRAS2 DNAJC7 TMEM106A MPP3 SLC25A39 LOC124904009 KIF18B ENSG00000267334 AC015936.2 NMT1 DCAKD WNT3 GOSR2 ENSG00000261886 ENSG00000262633 RPRML ENSG00000291209 KPNB1 TBKBP1 SNF8 ENSG00000289021 ENSG00000250282 H1-9P XYLT2
LRRC59 RSAD1 ANKRD40CL AC005920.1 AC005920.3 COX11 STXBP4 COIL AKAP1-DT SRSF1 ENSG00000266086 TSPOAP1-AS1 RNF43 SMG8 LINC02875 MRC2 SMARCD2 ERN1 ENSG00000289957 ENSG00000237854 LOC124904048 ENSG00000291214 AC005332.1 SLC16A6 ARSG
RAB37 ATP5PD KCTD2 SUMO2 MRPS7 GGA3 GRB2 MIR3678 MYO15B ERLN MRPL38 FBF1 RNF157 UBALD2 AANAT UBE2O SNHG16 AC015802.4 MXRA7 AC111182.1 ENSG00000267676 ENSG00000267737 SOCS3-DT RBFOX3 CCDC40
TBC1D16 ENSG00000280351 BAIAP2 BAHCC1 AC145207.2 PCYT2 DCXR DCXR-DT FOXK2 AC124283.1 THOC1 ENSG00000263884 SMCHD1 CBX3P2 MTCL1 TWSG1 TWSG1-DT AP005137.2 IMPA2 PTPN2 AC027449.1 RNF138 ENSG00000265008 DTNA ELP2
SLC39A6 ENSG00000288917 ENSG00000279366 LIPG MBD1 CXXC1 POLI ENSG00000277324 FECH ATP8B1-AS1 NEDD4L ZCCHC2 RTTN LOC105372180 CTDP1 CTDP1-DT AC068473.5 MIER2 MADCAM1 FGF22 ATP5F1D REXO1 DOT1L PLEKHJ1 SF3A2
MIR6789 OAZ1 ENSG00000273734 ZNF57 NCLN ENSG00000252408 TJP3 ZBTB7A YJU2 ENSG00000280247 SH3GL1 PLIN4 DPP9 FEM1A AC005523.1 MLLT1 TRIP10 ENSG00000269680 STXBP2 AC008763.1 ENSG00000269711 MAP2K7 AC010336.1 CTXN1 ENSG00000269139
ANGPTL4 ICAM4 KRI1 CDKN2D SLC44A2 RTBDN-AS1 GADD45GIP1 NACC1 ENSG00000267598 ZSWIM4 DCAF15 ASF1B ADGRL1-AS1 TPM4 ENSG00000279198 C19orf44 CALR3 OCEL1 BABAM1 ENSG00000269307 ANKLE1 MVB12A AC010319.3 PGLS PGLS-DT
COLGALT1 AC005759.1 LINC00662 LINC02987 DPY19L3 DPY19L3-DT PDCD5 WDR88 AC008738.1 ENSG00000289378 AC010504.1 UBA2 LOC124904695 ENSG00000289845 ZBTB32 LIN37 LINC00665 ZFP30 AC011455.1 ENSG00000268510 SAMD4B ENSG00000288919 TIMM50 PSMC4 BLVRB
SPTBN4 NUMBL ZNF574 ENSG00000268643 ENSG00000213904 ZNF225-AS1 ENSG00000288773 ZNF296 NKPD1 VASP SIX5 ENSG00000267395 IRF2BP1 PPP5D1P AC022154.1 FTL C19orf73 RPS11 SNORD35B RRAS BCL2L12 IRF3 PTOV1 PTOV1-AS1 IL4I1
ATF5 NUP62 SIGLEC17P ENSG00000268889 ZNF432 AC011468.5 PRPF31 TFPT CNOT3 LENG1 EPS8L1 BRSK1 COX6B2 ZNF628 ENSG00000269859 AC006116.9 ZNF542P ZNF667-AS1 ZNF667 ZNF587B ZSCAN18 ZNF497 ENSG00000268230 ENSG00000269054 RPS5
MIR4754 MZF1 RPL23AP79 SH3YL1 ACP1 RNASEH1 RNASEH1-DT ENSG00000286905 SOX11 ENSG00000224128 AC108025.1 ADAM17 ENSG00000271855 RRM2 HPCAL1 NOL10 RN7SL832P PDIA6 WDR35 WDR35-DT FAM228B NCOA1 CENPO PTRHD1 HADHA
HADHB SELENOI ADGRF3 CENPA OST4 SLC5A6 ATRAID EIF2B4 SNX17 ZNF513 PPM1G IFT172 CLIP4 LCLAT1 BIRC6 ENSG00000119812 HEATR5B GPATCH11 SULT6B1 CEBPZOS PRKD3 PRKD3-DT RMDN2 SRSF7 GEMIN6
MAP4K3 MAP4K3-DT COX7A2L LINC01126 RPS27A CLHC1 USP34 USP34-DT EHBP1 CEP68 LINC02245 C1D GFPT1 MXD1 ADD2 BOLA3 BOLA3-DT MTHFD2 AC073263.2 WBP1 TLX2 HK2-DT LINC01964 AC062037.3 POLR1A
PTCD3 CHMP3 FAHD2A STARD7 ENSG00000204685 TMEM127 NEURL3 LMAN2L UNC50 COA5 TXNDC9 EIF5B NPAS2 ENSG00000289077 FHL2 LIMS1 ZC3H6 CHCHD5 DDX18 STEAP3 RALB RNU4ATAC ENSG00000265451 MAP3K2 MAP3K2-DT
LIMS2 SAP130 ENSG00000232606 ENSG00000287115 RBM43 RIF1 NR4A2 PKP4 CCDC148 DPP4 ENSG00000230918 TTC21B PHOSPHO2 CFAP210 ENSG00000213160 SSB SLC25A12 HOXD4 ITPRID2 ENSG00000260742 ASNSD1 ASDURF ENSG00000286165 STAT1 SLC39A10
MARS2 ICA1L AC009498.1 FASTKD2 MDH1B KLF7 MIR7845 TUBA4A TUBA4B FARSB ACSL3 DOCK10 RHBDD1 ENSG00000290086 UGT1A1 MLPH ENSG00000289261 RAB17 RAB17-DT LRRFIP1 HES6 PER2 ENSG00000283635 AC145625.2 RNPEPL1
TRIB3 STK35 IDH3B ENSG00000228293 PTPRA PANK2 ENSG00000229539 SMOX AL133396.2 GPCPD1 TMX4 ENSG00000229766 ENSG00000273998 RNU2-56P RALGAPA2 NXT1 NAPB NINL TTLL9 PXMP4 TP53INP2 MYH7B GSS RBM39 ENSG00000289872
SCAND1 DSN1 SRC BLCAP SNORA71D SACK1D ZHX3 MYBL2 MIR3646 YWHAB AL008725.1 TOMM34 PIGT UBE2C PLTP SLC12A5 TP53RK ENSG00000271784 LINC00494 RNF114 CEBPB DPM1 MOCS3 KCNG1 ENSG00000231703
AC006076.1 STX16 STX16-NPEPL1 LAMA5-AS1 RPS21 RPS21-DT ENSG00000275437 DIDO1 TNFRSF6B LTN1 SOD1 ENSG00000234509 PAXBP1 EPCIP-AS1 TMEM50B SETD4 ENSG00000236677 DOP1B CBR3-AS1 MORC3 AP000692.2 BRWD1 ENSG00000255568 LCA5L SH3BGR
PRDM15 C2CD2 NDUFV3 TRAPPC10 CFAP410 AP001062.2 UBE2G2 ENSG00000236519 C21orf58 BID USP18 HIRA MRPL40 SEPTIN5 GNB1L RTL10 ENSG00000289960 TANGO2 DGCR8 ZDHHC8 LINC00896 PRODHLP LZTR1 AC002470.1 CCDC116
SDF2L1 GNAZ RSPH14 RAB36 MIF TPST2 PITPNB TTC28-AS1 ENSG00000277460 THOC5 NF2 MTFP1 MORC2-AS1 ENSG00000235237 TRIOBP CSNK1E JOSD1 LINC01315 TTLL12 SAMM50 ALG12 CRELD2 PIM3 MIR6821 ADM2
CRBN ITPR1-DT AC026202.2 THUMPD3 AC026191.1 THUMPD3-AS1 JAGN1 SLC6A1 ATG7 IQSEC1 ENSG00000223398 CHCHD4 TMEM43 AC090945.1 RPL15 NGLY1 AC099535.2 CMTM7 TRANK1 MLH1 EPM2AIP1 WDR48 SCN11A ENSG00000223797 ZNF621
TRAK1 HIGD1A ENSG00000280571 TCAIM AC104187.1 KIAA1143 KIF15 EXOSC7 ZDHHC3 NBEAL2 DALRD3 NDUFAF3 MIR191 APEH DCAF1 TWF2-DT ERC2-IT1 AC097358.2 ARF4 ENSG00000272146 DNASE1L3 RPP14 HTD2 LINC02040 TMF1
MITF GBE1 TBC1D23 ZBTB11 ZBTB11-AS1 ENSG00000242759 DUBR IGSF11 TMEM39A RABL3 GTF2E1 GOLGB1 ENSG00000288868 MIX23 CHST13 SEC61A1 RUVBL1 EEFSEC ISY1 ISY1-RAB43 ENSG00000288996 ASTE1 NEK11 ENSG00000250129 NUDT16L2P
NUDT16-DT PCCB ATP1B3 HLTF HLTF-AS1 TSC22D2 AADACP1 CCNL1 RSRC1 GFM1 PDCD10 SERPINI1 TBL1XR1 USP13 SOX2-OT ALG3 EEF1AKMT4 EEF1AKMT4-ECE2 FAM131A GPS2P2 RFC4 LINC02028 LOC124909475 MELTF-AS1 LRCH3
TMEM175 GAK FGFRL1 FAM53A SLBP NSD2 STX18 STX18-AS1 CRMP1 ENSG00000289414 SH3TC1 ACOX3 WDR1 AC104656.1 NFXL1 FIP1L1 ENSG00000282278 CHIC2 ENSG00000287534 SRD5A3 ENSG00000288695 UBA6 UBA6-DT YTHDC1 UTP3
COX18 ANKRD17 CXCL2 ENSG00000289241 SEPTIN11 ENSG00000289586 SEC31A THAP9-AS1 THAP9 TIGD2 ENSG00000246560 SLC9B2 CENPE PAPSS1 SEC24B SEC24B-AS1 SEC24D SYNPO2 ANXA5 LARP1B SCLT1 C4orf33 RAB33B RAB33B-AS1 OTUD4
AC097372.1 PRMT9 ARFIP1 TIGD4 MAP9 GUCY1A1 NAF1 CLCN3 ENSG00000198948 HMGB2 ENSG00000288728 MIR4276 SPATA4 DCTD ENSG00000225138 RN7SKP73 CCT5 ATPSCKMT DAP DAP-DT MIR4637 GOLPH3 ENSG00000272086 AMACR ENSG00000289791
TTC33 TMEM267 AC114956.3 MTREX DHX29 PLPP1 AC008937.1 PLK2 ELOVL7 LINC02057 PIK3R1 ENSG00000248884 OCLN MRPS27 ARHGEF28 ANKRD31 CHD1 LOC100289230 WDR36 AC008572.1 NREP ENSG00000224032 SNORA13 SRP19 TMED7
TMED7-TICAM2 SEMA6A SEMA6A-AS2 DTWD2 LOX TH2LCRR VDAC1 AC008608.2 TGFBI SNHG4 DNAJC18 UBE2D2 SPINK9 FBXO38 ENSG00000247199 TCOF1 TNIP1 LOC100652758 LSM11 CLINT1 CCNG1 ENSG00000254186 BNIP1 ENSG00000253172 PRR7
ENSG00000246334 DDX41 B4GALT7 HNRNPAB ENSG00000289390 PHYKPL ZNF354A HNRNPH1 MGAT4B LINC01962 ENSG00000250222 AC008443.9 RACK1 SNORD95 DUSP22 ENSG00000287265 GMDS GMDS-DT WRNIP1 BPHL PSMG4 TXNDC5 TMEM170B EDN1 ENSG00000145979
ENSG00000289257 FAM8A1 ENSG00000286885 ENSG00000260455 TDP2 ACOT13 TRIM38 H4C11 H2AC15 ZSCAN12 TRIM39 HCG18 ENSG00000270604 PRR3 GNL1 NRM VARS2 APOM BAG6 DDAH2 ENSG00000286974 B3GALT4 PFDN6 WDR46 RGL2
ENSG00000289100 PHF1 SYNGAP1 NUDT3 SCUBE3 RPL10A TEAD3 SRPK1 BRPF3 ENSG00000246982 C6orf89 CCDC167 SAYSD1 KLHDC3 MEA1 SRF XPO5 POLH MAD2L1BP FBXO9 LOC128031835 ELOVL5 BEND6 PTP4A1 AL135905.1
LOC128125822 CDC50A TMEM30A-DT ENSG00000231533 SNHG5 EPHA7 ENSG00000289081 SESN1 FIG4 AK9 REV3L TRAF3IP2-AS1 TRAF3IP2 MTCL3 ENSG00000255330 ENSG00000289262 LINC01013 MAP7 MAP7-AS1 RNA5SP221 HYMAI FBXO5 AL080276.2 ARID1B SFT2D1
LOC100289495 MIR3939 CEP43 Z94721.1 ERMARD DYNLT2 PDCD2 ZNF890P FSCN1 KDELR2 C1GALT1 MIOS ENSG00000272894 ICA1 ENSG00000229970 ENSG00000244239 ENSG00000283117 TMEM106B TOMM7 ENSG00000286703 NUP42 HOXA4 HOXA9 HOXA11 HOXA11-AS
ENSG00000273961 ENSG00000276496 ENSG00000278334 CPVL ENSG00000235669 NOD1 DPY19L2P1 YAE1-DT YAE1 RALA AC004837.4 ENSG00000188185 PURB AC004854.2 FASTKD4 SEPTIN7P2 ENSG00000291208 TNS3 GRB10 GUSBP12 ENSG00000289177 GTF2IRD1P1 ENSG00000291153 PMS2P4 BAZ1B
BCL7B BUD23 DNAJC30 CLIP2 ENSG00000287815 HSPB1 ZP3 GNAI1 SRI CYP51A1-AS1 GATAD1 TMBIM7P TAC1 ASNS ZNF394 AC073842.1 PVRIG PMS2P1 ENSG00000272752 ENSG00000290682 PLOD3 DPY19L2P2 SYPL1 CTB-30L5.1 CCDC71L
BCAP29 AC004839.2 SLC26A4 ENSG00000233705 CBLL1 CBLL1-AS1 IMMP2L IFRD1 TMEM168 SMIM30 ENSG00000289630 AC006159.1 MET ST7-AS1 ENSG00000273596 ENSG00000288635 WASL WASL-DT ARF5 ENSG00000289434 IMPDH1 HILPDA HILPDA-AS1 ENSG00000273184 CALU
CCDC136 NRF1 AC078846.1 MKLN1 MKLN1-AS NUP205 STMP1 ZC3HAV1 AC083880.1 KDM7A KDM7A-DT BRAF MRPS33 EZH2 ZNF398 ZNF746 ZNF767P GIMAP2 ENSG00000289052 FASTK AGAP3 RBM33 RBM33-DT AC009403.2 RNF32
RNF32-DT NOM1 MNX1 ENSG00000243479 UBE3C NCAPG2 ESYT2 LOC105379230 NEIL2 AC069185.1 ENSG00000255144 DLC1 C8orf58 BIN3 LOC254896 ENSG00000284956 SLC25A37 NEFM CCDC25 ZNF395 AC084262.1 LETM2 ADAM9 TM2D2 GPAT4
ENSG00000253133 POMK RAB2A ENSG00000251396 TRIM55 MYBL1 STAU2 TMEM70 LY96 JPH1 GDAP1 CRISPLD1 E2F5 ENSG00000260493 AC011773.1 RBIS MATN2 STK3 PABPC1 YWHAZ MAL2 DSCC1 AC016405.2 SACK1A ENSG00000253258
FER1L6-AS1 RNF139 RNF139-DT ENSG00000253438 LOC124902026 TRAPPC9 SLC45A4 ZFP41 MINCR ZNF696 MROH6 SCRIB PUF60 GRINA CYC1 HSF1 BOP1 C8orf82 ZNF34 RPL8 SMARCA2 PUM3 ENSG00000289552 BRD10 MIR4665
CDKN2B TUSC1 C9orf72 UBE2R2 CNTFR CLTA TRMT10B FRG1HP SMC5 ENSG00000268364 CARNMT1 PCA3 CKS2 ENSG00000289031 AL360020.1 HSD17B3-AS1 CTSV CCDC180 CORO2A MSANTD3 TMEM246-AS1 SLC44A1 PALM2AKAP2 FKBP15 SLC31A1
HDHD3 RGS3 CDK5RAP2 PHF19 STOM LOC102723324 ZBTB26 DENND1A NR5A1 HSPA5 HSPA5-DT ANGPTL2 TOR2A FPGS PIP5KL1 EEIG1 SLC25A25 BBLN CIZ1 ODF2 ENDOG CRAT PTPA LOC124900275 C9orf78
USP20 QRFP AK8 SPACA9 SURF6 MED22 RPL7A FAM163B PAEPP1 ENSG00000290889 CAMSAP1 ENSG00000238058 CARD9 ENSG00000289701 PMPCA ENTR1 NALT1 MIR4674 FBXW5 C8G ABCA2 GRIN1 TOR4A NRARP MOSPD2
FANCB PIGA ACOT9 KLHL15 ZFX ZFX-AS1 PDK3 AL592164.2 MAGED1 FAM120C WNK3 YIPF6 ENSG00000289038 NALF2 OGT TSPAN6 ARMCX4 ARMCX1 TCEAL7 TCEAL9 TCEAL4 IRS4 ENSG00000237863 SASH3 NSDHL
CETN2 SLC6A8 DNASE1L1 TAFAZZIN RPS4Y1 AC006040.1 TXLNGY BCORP1 LINC01409 ENSG00000291215 ENSG00000272438 AL645608.7 AGRN LOC100288175 AL645608.8 SCNN1D PUSL1 INTS11 CPTP DVL1 CCNL2 MRPL20-AS1 MRPL20 ATAD3B FNDC10
ENSG00000286989 AL691432.2 PRKCZ PRKCZ-DT PRXL2B ENSG00000289610 ENSG00000287828 LRRC47 CEP104 DFFB Z98259.2 PLEKHG5 THAP3 ENSG00000228750 ERRFI1 ENSG00000238290 SLC45A1 RERE GPR157 MIR34AHG LNCTAM34A LINC02606 TMEM201 KIF1B MAD2L2
DRAXIN C1orf167 NPPA ENSG00000275915 PLOD1 TNFRSF8 KAZN EFHD2 LOC124903852 DDI2 TMEM82 FBLIM1 ENSG00000224321 ZBTB17 FAM131C ENSG00000291077 CPLANE2 FBXO42 SZRD1 SPATA21 RNU1-2 BX284668.6 ENSG00000290122 IFFO2 UBR4
EMC1-AS1 MRTO4 EMC1 MICOS10 MICOS10-DT ENSG00000270136 MUL1 AL031005.2 HSPG2 C1QC KDM1A TEX46 ELOA MYOM3 IFNLR1 NIPAL3 RSRP1 TMEM50A ENSG00000259984 RHCE MACO1 C1orf232 CEP85 ENSG00000289452 SLC9A1
WASF2 AL445490.1 IFI6 RPA2 ENSG00000289291 OPRD1 TMEM200B SRSF4 PTPRU RN7SKP91 LOC400748 ENSG00000284543 AL354919.2 KPNA6 MTMR9LP ENSG00000290045 SYNC HPCA AZIN2 ENSG00000233246 PSMB2 AGO4 AGO1 AGO3 AL139286.2
MNMIP1 STK40 ZC3H12A LITATS1 MEAF6 YRDC C1orf122 MTF1 ENSG00000230955 AKIRIN1 AL442071.1 BMP8A TRIT1 MFSD2A SMAP2 ZFP69B CITED4 CTPS1 SLFNL1 ENSG00000204060 ENSG00000287587 RIMKLA P3H1 C1orf50 ENSG00000283580
SVBP SLC2A1 SLC2A1-DT CFAP144 ST3GAL3 ENSG00000236200 CCDC24 KIF2C SNORD46 PLK3 HPDL GPBP1L1 POMGNT1 LURAP1 ENSG00000291138 LINC00853 ENSG00000225506 SPATA6 RPL21P25 TTC39A EPS15 TXNDC12 ORC1 PRPF38A TUT4
CZIB CZIB-DT NDC1 LRRC42 TCEANC2 TMEM59 MIR4781 SSBP3 PARS2 DAB1 LINC02777 NFIA MIR6068 ALG6 ROR1 AK4 DNAI4 MIER1 ENSG00000289394 GADD45A ACADM ENSG00000230863 MSH4 FUBP1 AL353651.1
ENSG00000233008 SPATA1 GNG5 ENSG00000289881 SSX2IP MCOLN2 C1orf52 DDAH1 CCN1 ZNHIT6 HS2ST1 AL596214.1 ZNF326 ENSG00000228175 LINC02609 CDC7 BRDT RPAP2 GLMN EVI5 RPL5 DIPK1A DR1 ENSG00000223745 BCAR3
MIR760 AL049796.1 GCLM CNN3 ENSG00000235501 TLCD4 TLCD4-RWDD3 PTBP2 TRMT13 SASS6 DPH5 DPH5-DT PRPF38B ENSG00000290126 STXBP3 WDR47 CFAP276 SARS1 ATXN7L2 GSTM2 GSTM3 ALX3 CEPT1 DRAM2 DDX20
LOC101928718 PPM1J TAFA3 LRIG2 LRIG2-DT RSBN1 AL137856.1 TRIM33 CSDE1 SIKE1 CD58 TTF2 TENT5C TENT5C-DT SPAG17 LOC105378930 WARS2 WARS2-AS1 ACP6 H3C13 H2BC18 RNU2-17P MRPS21 ENSA LOC112268239
ARNT SEMA6C ENSG00000289288 LYSMD1 ENSG00000163156 PSMD4 RFX5 RFX5-AS1 PSMB4 POGZ SNX27 RORC THEM4 S100A2 SNAPIN TPM3 ATP8B2 TDRD10 SHE SHC1 CKS1B ZBTB7B ADAM15 SLC50A1 DPM3
THBS3-AS1 MIR92B THBS3 GON4L ARHGEF2-AS1 MEX3A NAXE NES LRRC71 SNHG28 LOC124904434 ENSG00000279430 PEA15 F11R KLHDC9 UFC1 PPOX ENSG00000290115 B4GALT3 NDUFS2 ENSG00000289141 AL592295.4 AL592295.5 DUSP12 NUF2
RGS5 LOC127814295 MGST3 TMCO1 UCK2 FAM78B ILDR2 POU2F1 ENSG00000272205 CD247 PIGC RABGAP1L-DT MRPS14 ENSG00000230777 COP1 ENSG00000236021 RASAL2-AS1 C1orf220 ENSG00000289432 AXDND1 TDRD5 TOR1AIP1 AL353708.3 MR1 GLUL
LAMC1 EDEM3 RNF2 PLA2G4A RO60 UCHL5 GLRX2 CDC73 B3GALT2 C1orf53 NR5A2 KIF14 TMEM9 LAD1 AC119427.1 NAV1 TIMM17A ELF3 ARL8A PTPRVP ENSG00000228288 AC098934.4 ADIPOR1 TMEM183A LINC01353
BTG2 BTG2-DT ENSG00000226330 ELK4 AC244034.2 CD55 CR2 CR1L CD46P1 ENSG00000203709 C1orf74 SYT14 KCNH1 ENSG00000234233 SNX25P1 NEK2 NEK2-DT ATF3 FLVCR1 FLVCR1-DT SMYD2 EPRS1 RPL7AP81 AL513314.1 TAF1A
TAF1A-AS1 SEPTIN7P13 ENSG00000291068 DNAH14 LOC102723834 EPHX1 TMEM63A H3-3A ENSG00000272562 PARP1 PSEN2 ENSG00000288674 WNT9A GUK1 IBA57 RNF187 ENSG00000279306 ABCB10 PGBD5 LOC124904544 COG2 GNPAT FSAF1 TSNAX TSNAX-DT
TSNAX-DISC1 ENSG00000287856 NTPCR COA6 COA6-AS1 LNCATV ENSG00000258082 LINC01348 AL732292.2 GNG4 LYST GPR137B FH OPN3 CHML AL133390.1 EXO1 ENSG00000288723 ZBTB18 ENSG00000289055 CATSPERE DRC8 ENSG00000272195 SMYD3 TFB2M
CNST RPL7AP82 ZNF695 ZNF496 ZNF496-DT ENSG00000289728 ENSG00000229703 SH3BP5L MIR3124 ZNF692 ZNF692-DT DIP2C IDI1 WDR37 PITRM1 ENSG00000229672 AKR1E2 FBH1 PRKCQ PRKCQ-AS1 TAF3 GATA3-AS1 DHTKD1 CDC123 NUDT5
